stratum lucidum
Homo sapiens, Harmonizome dataset TISSUES Text-mining Tissue Protein Expression Evidence Scores

A thin somewhat translucent layer of cells lying superficial to the stratum granulosum and under the stratum corneum especially in thickened parts of the epidermis. (BRENDA Tissue and Enzyme Source Ontology, BTO_0000364)

Set type: tissue
Association: protein-tissue associations from automated text-mining of biomedical literature
Measurement: association by text-mining

Genes (107):
CA13, CA4, CALB2, SYP, SLC17A7, SV2A, GRM2, CALB1, SYN1, PLXNA2, PLXNA4, SLC30A3, PVALB, SEMA6A, NETO1, KCNA4, NETO2, SEMA6B, SNAP25, AHSA1, PIP4K2A, GJD2, CAMK2G, KARS1, SST,
SDF4, SYNPR, PDYN, BDNF, GAD2, SLC32A1, PTPRZ1, GNB5, CORT, GRIA1, GRIN2B, GRIK1, DUOXA1, NECTIN1, MAP1B, ACTN1, GRM1, KCNC4, GRM5, ARL6IP5, CNTN6, NSF, SLC8A2, CA3, NPY,
PRDX3, RPL13A, KRT9, SCN10A, CCK, ATP6V0A1, PPP1R9B, HRH4, AFDN, GRIK4, SLC1A1, CGB7, STXBP1, MARCHF7, CGB5, CDH2, EHMT1, DBN1, CGB3, CGB8, PSAP, ATP2B1, KCNAB2, UGP2, WNT7A,
CA12, GRM7, GRIN2A, NCAN, AIF1, GRIN2D, CD226, BSN, RAB3A, ADRA2A, ARF6, CHGB, SYNPO, C1R, DCX, TACR1, ADRA1B, ACHE, NTF3, ADRA1A, C1S, KCNA2, NGF, KCNA1, EPHB3,
RYR2, CACNA1D, RBFOX3, EPHA4, SFRP1, GRIA2, IARS1
